biliary tract cancer
Danio rerio, Alliance of Genome Resources disease annotations

A hepatobiliary system cancer that results in malignant growth located in the gallbladder or located in the bile duct.

Identifier: DOID:4607
Synonyms: malignant tumour of biliary tract
Parent terms: is a hepatobiliary system cancer
Child terms with annotated genes: gallbladder cancer (60); bile duct cancer (174)
Evidence codes: IEA electronic annotation

Associated genes (6):
- apoba (apolipoprotein Ba): marker via orthology, IEA based on APOB (Hsa)
- apobb.1 (apolipoprotein Bb, tandem duplicate 1): marker via orthology, IEA based on APOB (Hsa)
- apobb.2 (apolipoprotein Bb, tandem duplicate 2): marker via orthology, IEA based on APOB (Hsa)
- cyp1a (cytochrome P450, family 1, subfamily A): implicated via orthology, IEA based on CYP1A1 (Hsa)
- pparda (peroxisome proliferator-activated receptor delta a): marker via orthology, IEA based on PPARD (Hsa)
- ppardb (peroxisome proliferator-activated receptor delta b): marker via orthology, IEA based on PPARD (Hsa)

Further genes annotated to more specific terms (216):
abcc2, ace, actr3, adrb2a, adrb2b, alox5a, alox5b.1, alox5b.2, alox5b.3, antxr1a, antxr1b, antxr1c, antxr1d, anxa2a, anxa2b, apc, apoa1a, apoa1b, apoea, apoeb, arid1aa, arid1ab, asph, atg101, axin2,
bap1, becn1, birc2, braf, bub1ba, bub1bb, calr, calr3a, ccr11.1, ccr2, cdk1, cdkn2, cfl1, clptm1l, cycsa, cycsb, cyp17a1, cyp17a2, dact2, ddr2a, ddr2b, dpyda, dpydb, dre-mir-152, dre-mir-21-1,
dre-mir-21-2, egf, epoa, epob, epor, eslec, ezh2, fas, faslg, fgf2, foxp3a, foxp3b, fscn1a, fscn1b, gata6, gbgt1l1, gbgt1l9, gli1, gnas, gpx3, gstm.1, gstm.2, gstp1.1, gstp1.2, hdac6,
hgfa, hgfb, hsp90aa1.1, hsp90aa1.2, hsp90ab1, idh1, idh2, ifitm1, il10, il4r.1, il6, ins, insb, junba, junbb, keap1a, keap1b, kita, kitb, kmt2ca, kmt2cb, kras, krt5, krt8, lcn15,
lectin, lrp1ba, lrp1bb, mdm2, met, mgmt, mir200b, mki67, mmp2, mmp9, mslna, mslnb, mthfr, mtus1a, mtus1b, muc2.1, muc5d, ncam1a, ncam1b, nos2a, nos2b, notch1a, notch1b, nr1h4, ogg1,
osbp2a, osbp2b, osbpl7, panx2, pawr, pbrm1, pbrm1l, pir, ppiaa, ppiab, ppifa, ppp3ca, ppp3cb, prex2, prrg4, prss1, prss56, ptch1, ptena, ptenb, ptgdsa, ptgdsb.2, ptgs2a, ptgs2b, rac1a,
rac1b, rassf8b, rbp4, rictora, rictorb, runx1, runx3, si:busm1-57f23.1, si:ch211-125e6.11, si:ch211-125e6.14, si:ch211-125e6.5, si:ch211-196f2.3, si:dkey-241l7.2, si:dkey-241l7.3, si:dkey-241l7.4, si:dkey-241l7.5, si:dkey-241l7.6, si:dkey-78a14.4, si:dkey-78a14.5, si:rp71-1f1.5, slc4a4a, slc4a4b, slc60a1a, slc60a1b, slc7a5,
smad4a, smad4b, socs3a, socs3b, sox17, sox2, tep1, tert, tgfa, tgfb1a, tgfb1b, tgfbr2a, tgfbr2b, thbs1a, thbs1b, tjp1a, tjp1b, tnca, tncb, tnfaip3, ttr, tymp, ubr5, ugt1a4, ugt1a5,
ugt1b1, ugt1b2, ugt1b3, ugt1b4, ugt1b5, ugt1b7, wdhd1, wnt9a, xpo1a, xpo1b, xrcc1, zgc:101040, zgc:103601, zgc:153704, zgc:158846, zgc:172053
